# ATF4 (activating transcription factor 4)

Organism: Homo sapiens
Source: ChEA3 tissue library, urinary
Content: genes co-expressed with the factor in samples of this tissue

Co-expressed genes (300):
YARS1, EIF3D, MRPL37, MCM5, RACK1, MCM2, SNRPA, CDC45, MARS1, KATNB1, SSRP1, PHGDH, ZNF768, TCOF1, TRAP1, IMPDH2, TIMM44, CDC25A, HEY1, CSNK1E, NOLC1, RFC5, RPA2, MCM7, EIF3I,
CDT1, PRMT5, MCM6, IARS1, STIP1, ZNF689, DTL, UTP14A, MCM4, CHAF1A, NPAS1, ORC1, CDCA7, ILF2, PA2G4, USP39, POLD2, LAS1L, NKRF, RBM10, POLE3, EIF4EBP1, CCT4, TEDC2, EPRS1,
DHFR, PRIM1, YDJC, ALKAL1, SARS1, TARS1, POLD1, RCC1, RFC2, SF3A3, PUSL1, DEAF1, NKX2-5, LTV1, WDR5, RNF40, PARP1, POLA2, SHMT2, DNAAF3, UBE2T, TAF4B, GNAZ, HSF2, RAD54L,
MYBL2, CDC7, KATNA1, MTHFD2, RPL18, GTF3C5, EMD, SIGMAR1, ENTR1, PDXP, NOC4L, DDX21, FEN1, SENP3, BORA, DLX2, RAC3, PSRC1, RUVBL2, DNMT1, RFC4, PRR14, TIMELESS, POU4F1, PYCR1,
RPS17, AAAS, CCT3, MCRS1, ATAD3A, RAET1K, NAA10, SNRNP40, FBL, NHP2, CHD1L, HIRA, PES1, NOP2, TAF5, KIF22, PPP5C, DHX30, PCGF6, CBX2, NUP205, MEN1, UBL7, EXO1, RPS3,
SMARCB1, SNCB, HNRNPL, MLST8, SAAL1, WASF1, KHSRP, IPO4, ZNF581, HAX1, RPL24, USP1, C9orf40, SERBP1, PPP1R8, PAICS, SNRPB, TROAP, ZWINT, EIF3G, RRM1, CCT7, LSM4, REXO4, RPL12,
LMNB1, TCP1, SLC6A15, ABCF2, RP11-423H2.1, SUPT16H, GARS1, MTA2, RPL36, DNAJC8, DDX49, MCM3, C1QBP, TXLNG, PRCC, CDK4, CDC25C, ELOVL2, UBE2O, CUL1, THOP1, RANBP1, PKN3, HNRNPAB, XRCC6,
EIF3B, DLX1, KRI1, NABP2, RPS4X, POP7, DIRAS1, GLO1, BOD1, RPS2, DRG1, WNT10B, RPL35, DDX39A, NME4, RNASEH2A, SLAIN1, MRPL10, RIOK1, NT5DC2, SULT4A1, FARSA, UBE2S, SMC3, ELK1,
MAP7D3, RPL29, CKAP2, PPM1G, NOP14, ZMYND19, CDK2, RPL36A, FARSB, SPINDOC, TAB1, MKS1, SAE1, RPS7, HOXD13, MCMBP, NPM3, NCAPG, ASNS, RPL27, STOML2, METAP2, COPS3, PDCD2, TMEM161A,
CDK16, BAP1, SNRPD3, PKMYT1, INTS13, ELP5, SF3A1, LIN9, KMT5A, SCML2, SLC25A14, SF3A2, RBMX2, VARS1, THOC3, CBS, NUP93, ADISSP, RPUSD1, GRK6, CARM1, NCAPH, ALKBH2, MAD2L2, SESN2,
PPRC1, CCNA2, SETD1A, HROB, BLM, LHX8, CTU2, EZH2, C18ORF21, MAZ, MCM10, NACA, PPIL1, DCLRE1B, NONO, YTHDF2, CCNB1, NEUROG2, MDH2, PRRT4, GINS2, PPIH, WNT3A, RCC2, RUMY4,
PIP5K1A, DEPDC1, RAN, HDAC1, SGTA, CTB-50L17.10, NPM1, DDX54, DVL2, PCNA, POLE2, ZW10, RPSA, KLHL17, PELP1, MTHFD1, EME1, UHRF1, AGK, RPL4, RPS2P5, SMPD4, PPA1, EFNA3, RPL5
